nucleotide biosynthetic process
Pseudomonas aeruginosa PAO1, Gene Ontology annotations

The chemical reactions and pathways resulting in the formation of nucleotides, any nucleoside that is esterified with (ortho)phosphate or an oligophosphate at any hydroxyl group on the glycose moiety; may be mono-, di- or triphosphate; this definition includes cyclic-nucleotides (nucleoside cyclic phosphates).

Identifier: GO:0009165
Synonyms: nucleotide anabolism; nucleotide biosynthesis; nucleotide formation; nucleotide synthesis
Parent terms: is a nucleotide metabolic process; is a nucleoside phosphate biosynthetic process
Child terms with annotated genes: purine nucleotide biosynthetic process (58); pyrimidine nucleotide biosynthetic process (18); cyclic nucleotide biosynthetic process (3); ribonucleotide biosynthetic process (56); 2'-deoxyribonucleotide biosynthetic process (5); pyridine nucleotide biosynthetic process (13); nucleotide salvage (9); flavin adenine dinucleotide biosynthetic process (1); bis(molybdopterin guanine dinucleotide)molybdenum biosynthetic process (1); Mo(VI)-molybdopterin cytosine dinucleotide biosynthetic process (1)
Aspect: biological process
Evidence codes: IEA electronic annotation

Genes annotated directly (3):
- PA4917 (hypothetical protein): involved in, IEA
- prs (ribose-phosphate pyrophosphokinase): involved in, IEA
- nadD (nicotinic acid mononucleotide adenylyltransferase): involved in, IEA

Further genes annotated to more specific terms (76):
- adk (adenylate kinase)
- amn (AMP nucleosidase)
- apt (adenine phosphoribosyltransferase)
- atpA (ATP synthase subunit alpha)
- atpB (ATP synthase subunit A)
- atpC (ATP synthase subunit epsilon)
- atpD (ATP synthase subunit beta)
- atpE (ATP synthase subunit C)
- atpF (ATP synthase subunit B)
- atpG (ATP synthase subunit gamma)
- atpH (ATP synthase subunit delta)
- carA (carbamoyl phosphate synthase small subunit)
- carB (carbamoyl phosphate synthase large subunit)
- cyaA (adenylate cyclase)
- cyaB (protein CyaB)
- dut (deoxyuridine 5'-triphosphate nucleotidohydrolase)
- fliI (flagellum-specific ATP synthase)
- gmk (guanylate kinase)
- guaA (GMP synthase)
- guaB (inosine 5'-monophosphate dehydrogenase)
- kynU (kynureninase KynU)
- mobA (molybdenum cofactor guanylyltransferase)
- nadA (quinolinate synthetase)
- nadB (L-aspartate oxidase)
- nadC (nicotinate-nucleotide pyrophosphorylase)
- nadE (NAD synthetase)
- ndk (nucleoside diphosphate kinase)
- nrdD (anaerobic ribonucleoside triphosphate reductase)
- PA0141 (hypothetical protein)
- PA0401 (dihydroorotase)
- PA1090 (hypothetical protein)
- PA1211 (hypothetical protein)
- PA1345 (hypothetical protein)
- PA1572 (hypothetical protein)
- PA1697 (type III secretion system ATPase)
- PA1944 (hypothetical protein)
- PA2268 (hypothetical protein)
- PA2428 (hypothetical protein)
- PA3088 (NAD kinase)
- PA3480 (deoxycytidine triphosphate deaminase)
- PA3505 (L-aspartate dehydrogenase)
- PA3516 (adenylosuccinate lyase)
- PA3517 (adenylosuccinate lyase)
- PA4149 (hypothetical protein)
- PA4645 (hypoxanthine-guanine phosphoribosyltransferase)
- PA5298 (xanthine phosphoribosyltransferase)
- pncB1 (nicotinate phosphoribosyltransferase)
- pncB2 (nicotinate phosphoribosyltransferase)
- purA (adenylosuccinate synthetase)
- purB (adenylosuccinate lyase)
- purC (phosphoribosylaminoimidazole-succinocarboxamide synthase)
- purD (phosphoribosylamine--glycine ligase)
- purE (5-(carboxyamino)imidazole ribonucleotide mutase)
- purF (amidophosphoribosyltransferase)
- purH (bifunctional phosphoribosylaminoimidazolecarboxamide formyltransferase/IMP cyclohydrolase)
- purK (5-(carboxyamino)imidazole ribonucleotide synthase)
- purL (phosphoribosylformylglycinamidine synthase)
- purM (phosphoribosylformylglycinamidine cyclo-ligase)
- purN (phosphoribosylglycinamide formyltransferase)
- purT (phosphoribosylglycinamide formyltransferase)
- purU1 (formyltetrahydrofolate deformylase)
- purU2 (formyltetrahydrofolate deformylase)
- pvdF (pyoverdine synthetase F)
- pyrB (aspartate carbamoyltransferase)
- pyrC (dihydroorotase)
- pyrD (dihydroorotate dehydrogenase)
- pyrE (orotate phosphoribosyltransferase)
- pyrF (orotidine 5'-phosphate decarboxylase)
- pyrG (CTP synthetase)
- pyrH (uridylate kinase)
- pyrQ (dihydroorotase)
- ribF (bifunctional riboflavin kinase/FMN adenylyltransferase)
- spoT (guanosine-3',5'-bis(diphosphate) 3'-pyrophosphohydrolase)
- thyA (thymidylate synthase)
- tmk (thymidylate kinase)
- upp (uracil phosphoribosyltransferase)
